Set: Exc L6 Themis Linc00343 (id:234)
Species: Homo sapiens
Database: Enrichr library HuBMAP ASCT plus B augmented w RNAseq Coexpression
Set type: marker genes of a cell type
Resource: https://hubmapconsortium.github.io/ccf-asct-reporter/

Genes (85):
- ACBD7 (acyl-CoA binding domain containing 7)
- ADAM32 (ADAM metallopeptidase domain 32)
- ADAM3A (ADAM metallopeptidase domain 3A (pseudogene))
- ADAMTSL3 (ADAMTS like 3)
- ANKRD30B (ankyrin repeat domain 30B)
- ANKRD30BP2 (ANKRD30B pseudogene 2)
- ANKRD62 (ankyrin repeat domain 62)
- ASB3 (ankyrin repeat and SOCS box containing 3)
- ASTN2 (astrotactin 2)
- BLOC1S6 (biogenesis of lysosomal organelles complex 1 subunit 6)
- C4orf36 (chromosome 4 open reading frame 36)
- CCDC122 (coiled-coil domain containing 122)
- CCDC144A (coiled-coil domain containing 144A)
- CCDC144BP (coiled-coil domain containing 144B, pseudogene)
- CFAP54 (cilia and flagella associated protein 54)
- CYP4F8 (cytochrome P450 family 4 subfamily F member 8)
- EFCAB3 (EF-hand calcium binding domain 3)
- EYS (EGF-like photoreceptor maintenance factor)
- FAM228B (family with sequence similarity 228 member B)
- FSIP2 (fibrous sheath interacting protein 2)
- GLIPR1L2 (GLIPR1 like 2)
- GNRHR2 (gonadotropin releasing hormone receptor 2 (pseudogene))
- GRAMD4P3 (GRAM domain containing 4 pseudogene 3)
- GSG1 (germ cell associated 1)
- GYG2P1 (glycogenin 2 pseudogene 1)
- HCAR1 (hydroxycarboxylic acid receptor 1)
- HERC2P5 (HERC2 pseudogene 5)
- HERC2P8 (HERC2 pseudogene 8)
- HNRNPA1P54 (heterogeneous nuclear ribonucleoprotein A1 pseudogene 54)
- HTN1 (histatin 1)
- HTN3 (histatin 3)
- KCNJ6 (potassium inwardly rectifying channel subfamily J member 6)
- KCNV1 (potassium voltage-gated channel modifier subfamily V member 1)
- KIAA1328 (KIAA1328)
- KIF6 (kinesin family member 6)
- KIR3DX1 (killer cell immunoglobulin like receptor, three Ig domains X1 (pseudogene))
- KLHL33 (kelch like family member 33)
- KPNA5 (karyopherin subunit alpha 5)
- LINC00299 (long independently transcribed non-coding RNA 299)
- LINC00343 (long independently transcribed non-coding RNA 343)
- MAB21L3 (mab-21 like 3)
- MAS1 (MAS1 proto-oncogene, G protein-coupled receptor)
- MCF2L2 (MCF.2 cell line derived transforming sequence-like 2)
- MGAT4C (MGAT4 family member C)
- MIPOL1 (mirror-image polydactyly 1)
- MORC4 (MORC family CW-type zinc finger 4)
- MRPS17P1 (mitochondrial ribosomal protein S17 pseudogene 1)
- NEDD4 (NEDD4 E3 ubiquitin protein ligase)
- NPFFR1 (neuropeptide FF receptor 1)
- OLA1P3 (OLA1 pseudogene 3)
- OPHN1 (oligophrenin 1)
- OR4A14P (olfactory receptor family 4 subfamily A member 14 pseudogene)
- OR7D2 (olfactory receptor family 7 subfamily D member 2)
- OR7E94P (olfactory receptor family 7 subfamily E member 94 pseudogene)
- ORC4 (origin recognition complex subunit 4)
- PATE4 (prostate and testis expressed 4)
- PCDHA4 (protocadherin alpha 4)
- PCDHGA8 (protocadherin gamma subfamily A, 8)
- PGBD4 (piggyBac transposable element derived 4)
- PGM5P2 (phosphoglucomutase 5 pseudogene 2)
- PKD1L2 (polycystin 1 like 2 (gene/pseudogene))
- POTEC (POTE ankyrin domain family member C)
- POU5F2 (POU domain class 5, transcription factor 2)
- REXO1L1P (REXO1 like 1, pseudogene)
- RPAP2 (RNA polymerase II associated protein 2)
- RPLP0P2 (ribosomal protein lateral stalk subunit P0 pseudogene 2)
- SAG (S-antigen visual arrestin)
- SLC14A2 (solute carrier family 14 member 2)
- SLC35E3 (solute carrier family 35 member E3)
- SLC9A4 (solute carrier family 9 member A4)
- SPINK9 (serine peptidase inhibitor Kazal type 9)
- TBC1D8B (TBC1 domain family member 8B)
- TCF23 (transcription factor 23)
- TMEM212 (transmembrane protein 212)
- TMEM45A (transmembrane protein 45A)
- TPTE2P2 (TPTE2 pseudogene 2)
- TSPAN10 (tetraspanin 10)
- WDPCP (WD repeat containing planar cell polarity effector)
- XKR9 (XK related 9)
- ZC3H11D (zinc finger CCCH-type containing 11D)
- ZNF26 (zinc finger protein 26)
- ZNF556 (zinc finger protein 556)
- ZNF716 (zinc finger protein 716)
- ZNF774 (zinc finger protein 774)
- ZNF99 (zinc finger protein 99)
